PNKD (Homo sapiens): relations recorded in MSigDB transcription factor motif sets

PNKD has its expression controlled by AR; CEBPA; E4F1; EBF2; EGR4; ESRRA; ETS2; FOXJ2; FOXO4; HMGA1; HSF1; HSF2; IRF7; KAT2B; MAZ; MIF; NR1H4; PAX4; REL; RELA; RFX1; RREB1; SP1; VDR.